Gene set: TG(18:0/22:0/20:2n6)
Species: Homo sapiens
Database: Harmonizome dataset HMDB Metabolites of Enzymes
Link: http://www.hmdb.ca/metabolites/HMDB44817
Set type: metabolite
Association: protein-metabolite associations by manual literature curation
Measurement: association by literature curation

Genes (34):
- APOA1 (apolipoprotein A1)
- APOA4 (apolipoprotein A4)
- APOA5 (apolipoprotein A5)
- APOB (apolipoprotein B)
- APOC3 (apolipoprotein C3)
- APOE (apolipoprotein E)
- CD36 (CD36 molecule (CD36 blood group))
- CEL (carboxyl ester lipase)
- CES1 (carboxylesterase 1)
- CETP (cholesteryl ester transfer protein)
- CPT1A (carnitine palmitoyltransferase 1A)
- CPT1B (carnitine palmitoyltransferase 1B)
- CPT2 (carnitine palmitoyltransferase 2)
- DGAT1 (diacylglycerol O-acyltransferase 1)
- DGAT2 (diacylglycerol O-acyltransferase 2)
- LIPA (lipase A, lysosomal acid type)
- LIPC (lipase C, hepatic type)
- LIPE (lipase E, hormone sensitive type)
- LIPF (lipase F, gastric type)
- LIPG (lipase G, endothelial type)
- LPL (lipoprotein lipase)
- MGLL (monoglyceride lipase)
- MOGAT1 (monoacylglycerol O-acyltransferase 1)
- MOGAT2 (monoacylglycerol O-acyltransferase 2)
- MOGAT3 (monoacylglycerol O-acyltransferase 3)
- MTTP (microsomal triglyceride transfer protein)
- P4HB (prolyl 4-hydroxylase subunit beta)
- PLB1 (phospholipase B1)
- PNLIP (pancreatic lipase)
- PNLIPRP1 (pancreatic lipase related protein 1)
- PNLIPRP2 (pancreatic lipase related protein 2 (gene/pseudogene))
- PNPLA3 (patatin like domain 3, 1-acylglycerol-3-phosphate O-acyltransferase)
- PNPLA4 (patatin like domain 4, phospholipase and triacylglycerol lipase)
- SLC27A1 (solute carrier family 27 member 1)
